microRNA set: regulation of proteasomal protein catabolic process (GO:0061136)
Species: Mus musculus
Database: miEAA, GO Annotations indirect mature

microRNAs (31):
- mmu-miR-5127
- mmu-miR-223-3p
- mmu-miR-1894-5p
- mmu-miR-466g
- mmu-miR-466h-5p
- mmu-miR-1896
- mmu-miR-185-5p
- mmu-miR-343
- mmu-miR-532-3p
- mmu-miR-882
- mmu-miR-26a-5p
- mmu-miR-489-3p
- mmu-miR-490-5p
- mmu-miR-466n-5p
- mmu-miR-384-3p
- mmu-miR-1912-3p
- mmu-miR-3473c
- mmu-miR-200a-3p
- mmu-miR-3473a
- mmu-miR-466m-5p
- mmu-miR-362-5p
- mmu-miR-466j
- mmu-miR-202-5p
- mmu-miR-150-5p
- mmu-miR-188-3p
- mmu-miR-3057-3p
- mmu-miR-15a-5p
- mmu-miR-541-5p
- mmu-miR-200b-3p
- mmu-miR-425-5p
- mmu-miR-669m-5p
